NONHSAG049298
Homo sapiens, miEAA, NPInter mature

microRNAs (8):
- hsa-miR-4458
- hsa-miR-493-5p
- hsa-miR-4429
- hsa-miR-320b
- hsa-miR-6884-5p
- hsa-miR-613
- hsa-miR-320c
- hsa-miR-320d
